Organism: Candida albicans SC5314
Source: Gene Ontology annotations
Aspect: biological process
Evidence codes: IMP mutant phenotype

Genes annotated directly (1):
- EST3 (telomerase subunit): acts upstream of or within, IMP PMID:19172753

GO term: telomere formation via telomerase
A cellular process that results in the formation of a telomere at a non-telomeric double-stranded DNA end that involves the activity of a telomerase enzyme.
Identifier: GO:0032203
Parent terms: is a telomere assembly
